Set: phosphatidylserine metabolic process
Species: Homo sapiens
Database: Harmonizome dataset GO Biological Process Annotations 2023
Description: The chemical reactions and pathways involving phosphatidylserines, any of a class of glycerophospholipids in which the phosphatidyl group is esterified to the hydroxyl group of L-serine. They are important constituents of cell membranes. (Gene Ontology, GO_0006658)
Link: http://amigo.geneontology.org/amigo/term/GO_0006658
Set type: biological process
Association: gene-biological process associations from curated gene annotations
Measurement: association by literature curation

Genes (21):
OSBPL10, PLA1A, ABHD12, PTDSS2, LPCAT3, PTDSS1, ABHD16B, MBOAT2, SLC27A1, PLA2G15, OSBPL8, PLSCR1, SERINC5, PLA2G3, OSBPL5, ABHD16A, PLA2G2F, ABHD12B, MBOAT1, SERINC1, PLA2G10
